# reductive iron assimilation

Organism: Candida dubliniensis CD36
Source: Gene Ontology annotations
Aspect: biological process
Evidence codes: IEA electronic annotation

A process in which iron is solubilized by reduction from Fe3+ to Fe2+ via a cell surface reductase and subsequent transport of the iron across the membrane by iron uptake proteins.

Genes annotated directly (2):
- FTR1 (high-affinity iron permease): acts upstream of or within, IEA
- FRP1 (Frp1p): acts upstream of or within, IEA

Identifier: GO:0033215
Synonyms: iron assimilation by reduction and transport
Parent terms: is a iron ion import across plasma membrane
